Organism: Homo sapiens
Source: ChEA3 tissue library, osteoblast
Content: genes co-expressed with the factor in samples of this tissue

Co-expressed genes (300):
CTCFL NDUFB9P1 INSL6 ADH4 CCL16 RP11-455G16.1 RP11-124L9.2 ZNF385C FGF13 GUSBP2 AC008072.1 RP11-1023L17.2 HMGN1P12 ANKRD36BP2 EFCAB12 TMEM236 ZNF670-ZNF695 PDE6A ERVW-1 FBXO15 ACSM2A DNM1P51 CFAP69 DIPK2B EFCAB3
ANXA13 COX5BP3 RP11-452D2.2 C4BPB ZBTB3 RP11-346C16.6 AKR1B15 HTRA4 CD6 APOL4 YBX1P7 FYB2 GOLGA2P5 EYS ZNF429 STK31 OTUD4P1 TAC4 CSMD3 NPAP1 RP11-467I20.4 RP11-386I23.1 FAM186A GALR1 ZNF483
ARHGAP15 CIAO2AP1 RDH16 SULT1C5P C10orf53 SERPINA10 ACOXL SMAD2 HTN1 KCNV1 AC084290.2 RP11-526A4.1 ADAM32 MPV17L FTO DNAJC19P6 RP11-719K4.7 RP11-749H20.3 ASPA MYORG HELB STK33 HMGB1P23 RP11-98J23.1 GADL1
SLC6A20 FCRL5 NCMAP MARCKSL1P2 OR7D2 ALOX12P2 MEGF11 TMEM213 CHP2 UNC80 IGSF6 FAM47E SLC28A2 RP5-1063M23.3 CCDC122 IGFL4 F2RL3 ZNF562 SFT2D2 ITK ADGRF1 AL023806.1 FER1L5 TMC2 ZBP1
SLC25A39P1 RP1-76C18.1 ATP5MGL ESCO1 RP11-384L8.2 RP4-682E18.1 NRSN1 NXNL2 PATE4 RP11-32P22.1 SEC14L6 RP11-9J18.1 B4GALNT2 CAPS2 KCNE1 AC109344.1 ADGRE2 IQCF3 MGAT4C CCDC125 RP11-583F2.1 ATP9B RP11-188P8.3 KIAA2012 RPAP2
STMND1 PLA2G10 ZNF430 NOL9 KLRD1 ACSBG1 PIK3C2G HCAR1 ZNF233 ASB4 LRRC74B ATP10B PCDHA4 RP11-226E21.4 HLA-DQA1 PLEKHD1 FRK FABP5P5 GRHL2 NOPCHAP1 TTC16 SLC60A2 RGSL1 SLC1A6 ODAD1
ANKLE1 CFAP221 CCDC169 H2BC15 TMPRSS4 MTRFR ZNF766 CYB5R4 TCEANC TTC7B CTD-2311M21.2 MTARC1 RORC ZNF200 NATP FAM228B CXCR3 DCDC1 RP11-492M19.3 GTF2IP7 ANKRD20A19P ZNF26 ZNF124 CTD-2554C21.2 ABO
CTD-2110K23.1 PRR4 PRDM7 ABCA9 OLA1P3 RP11-974F13.5 DELEC1 ELOA3P CTD-2017C7.3 ZSWIM1 TOGARAM2 RP11-823P9.3 PCDHGB8P CCDC30 TPH2 SLC22A25 PEX26 AC011242.5 SPATA6L PLIN5 INMT MRPS17P1 REL SNX29P2 HTN3
RBPMSLP POU5F1B GULOP RP11-234P3.4 ABCB5 ZNF99 ZNF471 RPS2P44 MYLK3 ADGRD2 ZNF675 PPP5D1P DNAH6 ALDH8A1 HSH2D C12orf76 LINC02898 RP11-320P11.1 MYH7B ERVFRD-1 ZNF611 SYCP1 AL596220.1 AGO3 RP11-384B12.2
RP11-381O7.3 AP3B2 USP29 SLFN12L AL365202.1 TEX9 IBA57 IGHA2 CYP3A5 NCKAP1L ZNF19 RP11-307A17.2 RP11-169L17.3 H4C14 USP8 POTEC SPATA17 RP11-74M13.4 DIP2C-AS1 ZNF765 MRLN MRPS21P7 RP11-1J11.1 ODF2L TRAPPC3L
ZNF383 LHFPL5 RP11-252A24.2 LECT2 CASP10 ABCC6 FAM135B ZNF70 RP11-475E11.2 OR11A1 FAM227B H2BC7 SACK1F ANKUB1 CYB5R5 TMEM212 ABCC9 MCCD1 H3C15 H3C14 ZNF8 SLC6A2 SLC35E3 ZNF500 ZNF554
POU5F2 HMGB3P18 MUC5B ZBTB25 RP11-484L7.1 AC003989.4 RNF222 SPN UTS2B MIPOL1 ZNF713 NMNAT1 TOR1AIP2 ATXN3 WDPCP H2AC19 SIGLEC8 LCLAT1 KIR3DX1 PPEF2 NWD1 RP11-47F1.1 TTYH1 PLEKHA5 TBC1D32

Transcription factor: ONECUT3 (one cut homeobox 3)
